PDX1
Homo sapiens, Harmonizome dataset ChEA Transcription Factor Targets

pancreatic and duodenal homeobox 1. The protein encoded by this gene is a transcriptional activator of several genes, including insulin, somatostatin, glucokinase, islet amyloid polypeptide, and glucose transporter type 2. The encoded nuclear protein is involved in the early development of the pancreas and plays a major role in glucose-dependent regulation of insulin gene expression. Defects in this gene are a cause of pancreatic agenesis, which can lead to early-onset insulin-dependent diabetes mellitus (NIDDM), as well as maturity onset diabetes of the young type 4 (MODY4). [provided by RefSeq, Jul 2008] (NCBI Entrez Gene Database, 3651)

Link: http://www.ncbi.nlm.nih.gov/gene/3651
Set type: transcription factor
Association: target gene-transcription factor associations from low-throughput or high-throughput transcription factor functional studies
Measurement: association by data aggregation

Genes (639):
AAMP, AASDHPPT, ABCC10, ABCD1, ABHD11, ABT1, ACOT8, ACOX3, ACSS2, ACY1, ADAR, ADH1A, ADK, AFMID, AGBL1, AGT, AHCY, AKAP12, AKAP8, AKR1E2, AKT1S1, ALDH5A1, ALDH6A1, ALG14, ALKBH5,
AMACR, AMMECR1L, AMPH, ANKMY2, ANKRD49, ANO10, AP3B1, AP3M1, AP4M1, APIP, ARHGAP12, ARHGAP27, ARHGEF1, ARSK, ART5, ASB6, ASF1B, ATAD1, ATF4, ATF7, ATM, ATOSB, ATP5MC1, ATP5MK, ATP6V0D1,
ATP6V1G2, AVPI1, BAALC, BCAP31, BCAS3, BCCIP, BCL6B, BET1, BIRC2, BLCAP, BLNK, BLVRB, BLZF1, BRINP1, BRIX1, BZW2, C19orf12, C1QA, C1QTNF1, C9orf78, CACNG4, CACYBP, CALR3, CALU, CAMTA2,
CAPN10, CBLL1, CBX5, CCDC28B, CCDC77, CCNDBP1, CCPG1, CCT3, CCT6A, CD164, CDC123, CDC26, CDC45, CDH7, CDIPT, CDK11B, CDK16, CDK2AP1, CDK5, CEBPZ, CENPC, CENPN, CHCHD5, CHEK2, CHTF18,
CIAO2A, CIDEA, CISH, CKS1B, CLSTN3, CNOT11, CNOT4, CNOT9, COPG1, COPS2, COPS4, COX11, CPT1A, CPT1C, CRIPT, CRYL1, CS, CSNK1G1, CTSA, CXCR4, CYB561A3, CYTH3, DAPK3, DBT, DCAF11,
DCAF17, DCPS, DCTN5, DCUN1D3, DCUN1D5, DDX3X, DDX42, DDX5, DDX54, DECR2, DEDD2, DENND4B, DEPDC1B, DEPP1, DERL1, DHRS3, DHX29, DHX38, DLL3, DNAI7, DNAJB11, DNAJC4, DPF3, DPH3, DRC3,
DUS4L, EAPP, EBF2, EEF1B2, EFNA1, EIF2AK3, EIF2B4, EIF3D, EIF3H, EIF3K, EIF4E, EIF4E3, ELL, ELOC, ELP3, EMB, ENSA, ENY2, ERH, ETFDH, ETFRF1, ETS2, ETV1, EXOSC5, EXOSC9,
EYA1, F8A1, FAM216A, FAM221A, FAM53C, FAM76B, FBH1, FBL, FBXL15, FBXL6, FBXO48, FBXW7, FEM1B, FIMP1, FKBPL, FOS, FRZB, FUNDC2, FUS, GABARAP, GABARAPL1, GABARAPL2, GABPB2, GADD45A, GALR1,
GAMT, GART, GCAT, GCG, GNA13, GNG4, GORAB, GOSR2, GOT1, GPR3, GPX3, GRAMD1A, GRAMD2B, GRN, GSAP, GSTM4, GTF3C6, GTPBP4, GTPBP8, GUK1, H2BC27P, HACL1, HAGH, HAT1, HDGFL2,
HES3, HEXIM1, HMGN5, HNF4G, HNRNPA1, HNRNPL, HNRNPUL1, HOOK1, HOOK2, HPDL, HPGDS, HSCB, HSD17B12, HSDL2, HSP90AB1, HSP90B1, HSPA13, HSPA14, HSPA1L, HUWE1, HYPK, ID2, IDH1, IDH3G, IFFO1,
IFT122, IFT27, IGFBP4, IGHMBP2, IGSF1, IL4R, IMP4, INO80E, INS, INSIG1, INSL3, INTS6L, IRF3, KATNAL2, KBTBD3, KCNIP3, KCTD7, KCTD9, KDM6A, KHDRBS1, KIF20A, KIF4A, KLF10, KLF16, KLHL1,
KLHL26, KRTCAP2, LCA5, LDAF1, LDHB, LDLR, LDLRAP1, LEPROT, LFNG, LIMK1, LIMS1, LIN37, LMF2, LMO1, LRFN5, LRRC41, LRRC46, LTAP1, LY6E, M6PR, MAD2L2, MAGEH1, MAGI3, MANF, MAP1B,
MAP3K11, MAPRE2, MAST2, MAVS, MBOAT7, MCAM, MCM4, MCM7, MCM8, MCRS1, MCTS2, MECP2, MED31, MED9, MESD, METTL1, METTL4, MFAP1, MFSD8, MIA2, MIIP, MIS12, MLLT3, MMGT1, MNT,
MON1B, MPP2, MPST, MRE11, MRPL1, MRPL24, MRPL28, MRPL32, MRPL46, MRPS28, MRPS31, MSH5, MTARC2, MTFR1, MTFR1L, MTHFD1, MTMR4, MTPAP, MTREX, MUTYH, MVD, MX2, MYL4, MYLIP, MYNN,
MYT1, MYT1L, NAP1L3, NARF, NBR1, NDC80, NDUFAF3, NDUFAF7, NDUFB11, NDUFB5, NDUFS8, NECTIN3, NEIL1, NEK8, NEUROD1, NFYA, NICN1, NIF3L1, NME7, NOLC1, NONO, NT5C3A, NTAN1, NUCKS1, NUDCD3,
NUDT2, NUF2, NUP210, NUP88, NUSAP1, OGFOD2, OPN3, ORMDL2, ORMDL3, OSBPL3, OXNAD1, PABIR2, PABPN1, PAFAH1B2, PAGR1, PAICS, PARD3, PARD6A, PARP3, PAX6, PC, PCDHGC3, PCDHGC4, PCLAF, PCNA,
PCP4, PCSK9, PDCD10, PDE6C, PDE6D, PDK2, PDLIM3, PDX1, PER1, PHF23, PHTF2, PIGP, PIGZ, PIKFYVE, PITRM1, PKM, PLA2G2C, PLEKHG6, PLIN3, PNKD, PNPLA8, POLG, POLI, POLQ, POLR1G,
POLR1H, POLR2A, POP1, POP4, POP7, PPOX, PPP1R10, PPP1R7, PPP2R1A, PPP2R3C, PPP4R3B, PRCC, PRCP, PRKDC, PRKN, PRMT1, PRPF3, PRPF38A, PSMB8, PSMC4, PTBP1, PTDSS1, PTGES2, PTPRN, PTRH2,
QPCTL, R3HDM1, RAB2B, RAB30, RANBP10, RAPGEF3, RASSF7, RBM4, RBM48, RDH14, RDM1, RFESD, RFX1, RFX6, RHOQ, RHPN1, RIOK2, RITA1, RNASE4, RNF4, RNF40, RNF5, RNFT1, ROMO1, RPA3,
RPL13A, RPL15, RPL35A, RPS27A, RPS27L, RPUSD1, RRP9, RTN4IP1, RUMY1, RUNDC3A, S100A1, SARNP, SARS2, SCD5, SCHIP1, SDF2, SEC61G, SERBP1, SERPINB1, SETD4, SFXN3, SFXN5, SGIP1, SH3BP5L, SH3KBP1,
SHC1, SHOC2, SIGMAR1, SIN3A, SKA2, SKAP2, SLBP, SLC18A1, SLC25A25, SLC25A35, SLC25A36, SLC27A1, SLC2A4, SLC2A5, SLC37A4, SLC43A2, SLC46A3, SLC4A10, SLC7A8, SLC8B1, SLX1B, SLX4IP, SMARCAL1, SMCR8, SMPD1,
SNCA, SON, SP2, SPHK2, SPHKAP, SPNS1, SPP2, SPTLC2, SRP54, SRPRA, SS18L2, SSMEM1, SSTR3, ST18, ST3GAL5, STAT3, STIP1, STK25, STK40, STOML1, STT3A, STXBP5L, SWI5, SYT1, SYT4,
SYVN1, TACC3, TAGLN3, TAPBP, TBC1D17, TBL2, TBP, TCEAL8, TCIM, TCP11L2, TCTN2, TELO2, THBD, THNSL1, TIAL1, TIMM10, TIMM17A, TIPE2, TMEFF2, TMEM107, TMEM109, TMEM184C, TMEM208, TMEM218, TMEM242,
TMEM59, TMEM63A, TMEM97, TMX2, TNFAIP1, TNFRSF1A, TOM1L2, TOMM40, TOMM7, TOP3A, TP53, TPBG, TPI1, TPP2, TPRKB, TRAPPC3, TRMT2A, TRUB2, TSNAXIP1, TSPYL2, TST, TTC41P, UBA3, UBB, UBE3B,
UFD1, UNC45A, UQCRB, UQCRQ, URM1, UXT, VAMP1, VIPAS39, VPS25, VPS28, VPS45, VRK3, WASF1, WBP2, WDFY2, WDPCP, WDR37, YIF1A, ZBTB5, ZC3H6, ZCCHC7, ZFPM1, ZKSCAN3, ZMAT5, ZMIZ1,
ZMYND8, ZNF148, ZNF184, ZNF207, ZNF319, ZNF426, ZNF473, ZNF668, ZNF672, ZNF687, ZNF790, ZNG1A, ZSWIM1, ZWINT
